Relations of Homo sapiens STIP1 in curated interaction databases, through Pathway Commons (part 1 of 2)

STIP1 interacts with AAR2 (BioGRID) [PMID 28515276]; AARS2 (BioGRID) [PMID 33239621]; ABCD3 (BioGRID) [PMID 33239621]; ABHD15 (IntAct/BioGRID) [PMID 28514442, 33961781]; ACACA (BioGRID) [PMID 33239621]; ACADM (BioGRID) [PMID 33239621]; ACBD3 (BioGRID) [PMID 33239621]; ACBD5 (BioGRID) [PMID 34079125]; ACD (IntAct/BioGRID) [PMID 21044950]; ACLY (BioGRID) [PMID 26344197, 33239621, 35831314]; ACTB (BioGRID) [PMID 33239621]; ACTN1 (BioGRID) [PMID 33239621]; ACTN4 (BioGRID) [PMID 33239621]; ACTR1A (BioGRID) [PMID 33239621, 34079125]; ACTR2 (BioGRID) [PMID 34079125]; ACVR1 (BioGRID) [PMID 22884369]; ADAL (IntAct) [PMID 32814053]; ADAR (BioGRID) [PMID 33239621]; ADCK1 (IntAct/BioGRID) [PMID 32707033]; ADCK2 (IntAct/BioGRID) [PMID 32707033]; ADD1 (BioGRID) [PMID 33239621]; ADD3 (BioGRID) [PMID 33239621]; ADH5 (BioGRID) [PMID 26637637]; ADSS2 (BioGRID) [PMID 35831314]; AGAP3 (BioGRID) [PMID 33239621].
STIP1 interacts with AGK (BioGRID) [PMID 33239621]; AGR2 (BioGRID) [PMID 30575818]; AHCYL1 (BioGRID) [PMID 22939629]; AHNAK (BioGRID) [PMID 26344197]; AHSA1 (BioGRID) [PMID 26344197, 33239621]; AIFM1 (BioGRID) [PMID 33239621, 35831314]; AIMP1 (BioGRID) [PMID 33239621]; AIMP2 (BioGRID) [PMID 33239621, 35546148]; AIP (IntAct/DIP/BioGRID) [PMID 21170051]; AKAP1 (BioGRID) [PMID 34079125]; AKR1B1 (BioGRID) [PMID 26344197]; AKR1B15 (BioGRID) [PMID 26344197]; ALDH1B1 (BioGRID) [PMID 26344197]; ALDH3A2 (BioGRID) [PMID 33239621]; ALDOA (BioGRID) [PMID 33239621]; AMBRA1 (BioGRID) [PMID 25499913]; ANAPC2 (BioGRID) [PMID 34079125]; ANKFY1 (BioGRID) [PMID 33239621]; ANKK1 (IntAct/BioGRID) [PMID 32707033]; ANXA3 (BioGRID) [PMID 35831314]; AP1B1 (BioGRID) [PMID 33239621]; AP1G1 (BioGRID) [PMID 33239621]; AP1M1 (BioGRID) [PMID 33239621]; AP2B1 (BioGRID) [PMID 33239621]; AP3B1 (BioGRID) [PMID 33239621].
STIP1 interacts with AP3D1 (BioGRID) [PMID 33239621]; API5 (BioGRID) [PMID 33239621]; APP (BioGRID) [PMID 21832049]; APPL1 (BioGRID) [PMID 33239621]; AR (BioGRID) [PMID 35785414]; ARCN1 (BioGRID) [PMID 33239621]; ARFIP1 (BioGRID) [PMID 26344197]; ARHGAP11B (BioGRID) [PMID 32203420]; ARHGAP24 (BioGRID) [PMID 36168627]; ARHGAP39 (BioGRID) [PMID 32203420]; ARHGEF10 (BioGRID) [PMID 32203420]; ARHGEF10L (BioGRID) [PMID 32203420]; ARHGEF16 (BioGRID) [PMID 32203420]; ASCC3 (BioGRID) [PMID 33239621]; ASNS (BioGRID) [PMID 33239621]; ASS1 (BioGRID) [PMID 26344197]; ATAD3A (BioGRID) [PMID 33239621]; ATF1 (BioGRID) [PMID 33239621]; ATF2 (IntAct/BioGRID) [PMID 22304920]; ATP1A1 (BioGRID) [PMID 33239621]; ATP2A2 (BioGRID) [PMID 33239621]; ATP5F1B (BioGRID) [PMID 33239621]; ATP5F1C (BioGRID) [PMID 33239621]; ATP5PB (BioGRID) [PMID 33239621]; ATP6V1A (BioGRID) [PMID 33239621].
STIP1 interacts with ATP6V1B2 (BioGRID) [PMID 35271311]; ATXN10 (BioGRID) [PMID 33239621]; ATXN2 (BioGRID) [PMID 29395067]; ATXN3 (BioGRID) [PMID 30455355]; AURKB (BioGRID) [PMID 31586073]; B3GAT1 (BioGRID) [PMID 34079125]; BAG1 (BioGRID) [PMID 34428256]; BAG2 (IntAct/BioGRID) [PMID 25036637, 33239621]; BAG5 (BioGRID) [PMID 33239621]; BAG6 (BioGRID) [PMID 33239621]; BAP1 (BioGRID) [PMID 35446349]; BCAP31 (BioGRID) [PMID 33239621]; BCAR1 (IntAct) [PMID 28007913]; BCAS2 (BioGRID) [PMID 33239621]; BCKDK (IntAct/BioGRID) [PMID 32707033]; BIRC3 (BioGRID) [PMID 30948266]; BMI1 (IntAct) [PMID 34316702]; BRCA1 (BioGRID) [PMID 26831064]; BRIX1 (BioGRID) [PMID 33239621]; BUB3 (BioGRID) [PMID 33239621]; C1QBP (BioGRID) [PMID 33239621]; C3orf36 (IntAct) [PMID 32814053]; CACYBP (BioGRID) [PMID 33239621]; CAD (BioGRID) [PMID 33239621]; CALD1 (BioGRID) [PMID 35831314].
STIP1 interacts with CAMK2D (IntAct) [PMID 18486612]; CAND1 (BioGRID) [PMID 33239621]; CANX (BioGRID) [PMID 33239621]; CAP1 (BioGRID) [PMID 33239621]; CAPN5 (IntAct/BioGRID) [PMID 28514442, 33961781]; CAPZB (BioGRID) [PMID 35271311]; CARM1 (BioGRID) [PMID 33239621]; CBS (BioGRID) [PMID 33239621]; CCAR1 (BioGRID) [PMID 33239621]; CCAR2 (BioGRID) [PMID 33239621]; CCDC117 (IntAct/BioGRID) [PMID 25036637, 26186194, 28514442, 33239621, 33961781, 35271311]; CCDC14 (BioGRID) [PMID 24613305]; CCDC8 (BioGRID) [PMID 24711643]; CCNF (BioGRID) [PMID 36114006]; CCT2 (BioGRID) [PMID 33239621]; CCT3 (BioGRID) [PMID 33239621]; CCT4 (BioGRID) [PMID 33239621]; CCT5 (BioGRID) [PMID 33239621]; CCT6A (BioGRID) [PMID 33239621]; CCT7 (BioGRID) [PMID 33239621]; CCT8 (BioGRID) [PMID 33239621]; CD274 (BioGRID) [PMID 32941674]; CDC25A (BioGRID) [PMID 27432908]; CDC25C (BioGRID) [PMID 27432908]; CDC37 (BioGRID/HPRD) [PMID 12437126, 33239621].
STIP1 interacts with CDC37L1 (IntAct/BioGRID) [PMID 11413142, 25036637]; CDC5L (BioGRID) [PMID 33239621]; CDC73 (BioGRID) [PMID 33239621]; CDK1 (BioGRID) [PMID 33239621]; CDK10 (IntAct/BioGRID) [PMID 25036637, 32707033]; CDK20 (IntAct/BioGRID) [PMID 32707033]; CDK3 (IntAct/BioGRID) [PMID 23602568]; CDK5 (IntAct/BioGRID) [PMID 23602568]; CDK9 (IntAct/BioGRID) [PMID 23602568]; CDS2 (IntAct) [PMID 32814053]; CFAP52 (IntAct/BioGRID) [PMID 28514442, 33961781]; CFTR (IntAct/DIP) [PMID 20534503, 26618866, 31324722, 36012204]; CHCHD3 (BioGRID) [PMID 33239621]; CHD4 (BioGRID) [PMID 33239621]; CHERP (BioGRID) [PMID 33239621]; CHIC1 (BioGRID) [PMID 33961781]; CHMP4C (BioGRID) [PMID 31586073]; CIP2A (BioGRID) [PMID 33239621]; CKAP4 (BioGRID) [PMID 33239621]; CKAP5 (BioGRID) [PMID 33239621]; CLASP2 (BioGRID) [PMID 33239621]; CLCN1 (BioGRID) [PMID 27580824]; CLINT1 (BioGRID) [PMID 33239621]; CLK1 (BioGRID) [PMID 26167880]; CLTC (BioGRID) [PMID 33239621].
STIP1 interacts with CNOT1 (BioGRID) [PMID 33239621]; CNP (BioGRID) [PMID 33239621]; COG7 (BioGRID) [PMID 33239621]; COLEC10 (HPRD) [PMID 16236267]; COPA (BioGRID) [PMID 33239621]; COPB1 (BioGRID) [PMID 33239621]; COPB2 (BioGRID) [PMID 33239621]; COPG1 (BioGRID) [PMID 33239621]; COPG2 (BioGRID) [PMID 33239621]; COPS4 (BioGRID) [PMID 22863883]; COPZ1 (BioGRID) [PMID 33239621]; COQ8A (BioGRID) [PMID 33239621]; CPSF3 (BioGRID) [PMID 33239621]; CPSF7 (BioGRID) [PMID 33239621]; CRNKL1 (BioGRID) [PMID 33239621]; CRNN (BioGRID) [PMID 33961781]; CSDE1 (BioGRID) [PMID 33239621]; CSE1L (BioGRID) [PMID 33239621]; CSK (IntAct/BioGRID) [PMID 31980649]; CSNK2A1 (BioGRID) [PMID 35271311]; CSNK2A2 (BioGRID) [PMID 35271311]; CSNK2A3 (BioGRID) [PMID 33239621]; CSNK2B (BioGRID) [PMID 33239621]; CSTF3 (BioGRID) [PMID 33239621]; CTCFL (IntAct) [PMID 25036637].
STIP1 interacts with CTNNB1 (BioGRID) [PMID 27684187, 33239621]; CTPS1 (BioGRID) [PMID 33239621]; CTR9 (BioGRID) [PMID 33239621]; CUL1 (BioGRID) [PMID 33239621]; CUL4B (BioGRID) [PMID 33239621]; CUL7 (BioGRID) [PMID 24711643]; CYFIP1 (BioGRID) [PMID 33239621]; DARS1 (BioGRID) [PMID 33239621]; DCD (BioGRID) [PMID 33239621]; DCTN1 (BioGRID) [PMID 33239621]; DDB1 (BioGRID) [PMID 33239621]; DDOST (BioGRID) [PMID 33239621]; DDX1 (BioGRID) [PMID 33239621]; DDX17 (BioGRID) [PMID 33239621]; DDX18 (BioGRID) [PMID 33239621]; DDX20 (BioGRID) [PMID 33239621]; DDX21 (BioGRID) [PMID 33239621]; DDX39B (BioGRID) [PMID 33239621]; DDX3X (BioGRID) [PMID 33239621]; DDX41 (BioGRID) [PMID 33239621]; DDX46 (BioGRID) [PMID 33239621]; DDX5 (BioGRID) [PMID 33239621]; DDX52 (BioGRID) [PMID 33239621]; DDX59 (BioGRID) [PMID 28561026]; DDX6 (BioGRID) [PMID 33239621].
STIP1 interacts with DDX60 (IntAct/BioGRID) [PMID 30833792]; DET1 (IntAct/BioGRID) [PMID 25036637, 37689310]; DHFR2 (BioGRID) [PMID 34079125]; DHX15 (BioGRID) [PMID 33239621]; DHX30 (BioGRID) [PMID 33239621]; DHX9 (BioGRID) [PMID 33239621]; DIAPH1 (BioGRID) [PMID 33239621]; DIS3 (BioGRID) [PMID 33239621]; DKC1 (BioGRID) [PMID 33239621]; DLAT (BioGRID) [PMID 33239621]; DLD (BioGRID) [PMID 26344197]; DNAAF5 (BioGRID) [PMID 33239621]; DNAI2 (IntAct/BioGRID) [PMID 28514442, 33961781]; DNAJA1 (BioGRID) [PMID 33239621, 33957083]; DNAJA2 (BioGRID) [PMID 26344197, 33239621, 33957083]; DNAJB1 (BioGRID/HPRD) [PMID 9727490, 26344197, 33239621]; DNAJB12 (BioGRID) [PMID 33239621, 33957083]; DNAJB14 (BioGRID) [PMID 33957083]; DNAJB2 (BioGRID) [PMID 33957083]; DNAJB4 (BioGRID) [PMID 26344197, 33239621, 33957083]; DNAJB5 (BioGRID) [PMID 33239621, 33957083]; DNAJB6 (IntAct/BioGRID) [PMID 25036637, 33239621, 35271311]; DNAJB8 (BioGRID) [PMID 33957083]; DNAJC10 (BioGRID) [PMID 33239621]; DNAJC13 (BioGRID) [PMID 33239621].
STIP1 interacts with DNAJC16 (BioGRID) [PMID 33239621]; DNAJC5 (BioGRID) [PMID 33957083]; DNAJC5B (BioGRID) [PMID 33957083]; DNAJC7 (IntAct/BioGRID) [PMID 26496610, 33239621, 33957083, 35271311]; DNM1L (IntAct/BioGRID) [PMID 29128334, 33239621]; DNM2 (BioGRID) [PMID 33239621]; DOCK8 (BioGRID) [PMID 32203420]; DSG2 (BioGRID) [PMID 33239621]; DUSP13A (BioGRID) [PMID 28675297]; DUSP13B (BioGRID) [PMID 28675297]; DUT (BioGRID) [PMID 26344197]; DYNC1H1 (BioGRID) [PMID 33239621]; DYNC1I2 (BioGRID) [PMID 33239621]; DYNC1LI1 (BioGRID) [PMID 33239621]; DYRK4 (IntAct/BioGRID) [PMID 32707033]; E2F4 (BioGRID) [PMID 35253629]; ECPAS (BioGRID) [PMID 33239621]; EDC4 (BioGRID) [PMID 33239621]; EEF1AKMT3 (BioGRID) [PMID 23349634]; EEF1D (BioGRID) [PMID 33239621]; EEF2 (BioGRID) [PMID 33239621, 35831314]; EFTUD2 (BioGRID) [PMID 28515276, 33239621]; EGFR (IntAct/BioGRID) [PMID 20029029, 31980649]; EGLN3 (BioGRID) [PMID 26972000]; EIF2AK4 (IntAct) [PMID 25036637].
STIP1 interacts with EIF2S1 (BioGRID) [PMID 33239621]; EIF2S2 (BioGRID) [PMID 27082860]; EIF2S3 (BioGRID) [PMID 33239621]; EIF3A (BioGRID) [PMID 33239621]; EIF3B (BioGRID) [PMID 33239621]; EIF3C (BioGRID) [PMID 33239621]; EIF3D (BioGRID) [PMID 33239621]; EIF3E (BioGRID) [PMID 33239621]; EIF3F (BioGRID) [PMID 33239621]; EIF3G (BioGRID) [PMID 33239621]; EIF3H (BioGRID) [PMID 33239621]; EIF3I (BioGRID) [PMID 33239621]; EIF3L (BioGRID) [PMID 33239621]; EIF4A3 (BioGRID) [PMID 33239621]; EIF4G1 (BioGRID) [PMID 33239621]; EIF4G2 (BioGRID) [PMID 33239621]; EIF5B (BioGRID) [PMID 33239621]; EIF6 (BioGRID) [PMID 34079125]; ELAVL1 (BioGRID) [PMID 26344197, 33239621]; ELP1 (BioGRID) [PMID 33239621]; EMC4 (BioGRID) [PMID 27342126]; EMD (BioGRID) [PMID 33239621]; EML1 (IntAct) [PMID 32814053]; EML4 (BioGRID) [PMID 33239621]; ENO2 (BioGRID) [PMID 26344197].
STIP1 interacts with ENO3 (BioGRID) [PMID 26344197]; ENTR1 (BioGRID) [PMID 29395067]; EP300 (BioGRID) [PMID 30110629]; EPB41 (IntAct) [PMID 17353931]; EPB41L2 (BioGRID) [PMID 33239621]; EPM2A (BioGRID) [PMID 28675297]; EPRS1 (BioGRID) [PMID 33239621]; ERAL1 (BioGRID) [PMID 33239621]; ERBB2 (IntAct/BioGRID) [PMID 25036637, 31980649]; ERCC2 (IntAct) [PMID 25036637]; ERCC6L (BioGRID) [PMID 33239621]; ESR1 (IntAct/BioGRID) [PMID 31527615]; ESYT1 (BioGRID) [PMID 33239621]; ESYT2 (BioGRID) [PMID 33239621]; ETF1 (BioGRID) [PMID 33239621]; EVC2 (IntAct/BioGRID) [PMID 26638075]; EWSR1 (BioGRID) [PMID 24999758]; EXOC4 (BioGRID) [PMID 33239621]; EXOSC10 (BioGRID) [PMID 33239621]; EYA3 (BioGRID) [PMID 27432908]; EZH2 (BioGRID) [PMID 36517590]; EZR (BioGRID) [PMID 26344197]; FABP5 (BioGRID) [PMID 26344197]; FAF1 (BioGRID) [PMID 33239621]; FAF2 (BioGRID) [PMID 33239621].
STIP1 interacts with FAM120C (BioGRID) [PMID 29395067]; FAM20C (BioGRID) [PMID 32149426]; FAM83H (BioGRID) [PMID 33239621]; FAM9A (IntAct) [PMID 32814053]; FANCI (BioGRID) [PMID 33239621]; FARP1 (BioGRID) [PMID 32203420]; FARP2 (BioGRID) [PMID 32203420]; FASN (BioGRID) [PMID 33239621]; FBL (BioGRID) [PMID 33239621]; FBXO43 (BioGRID) [PMID 34645483]; FBXO7 (BioGRID) [PMID 35182481]; FBXW2 (IntAct) [PMID 25036637]; FKBP4 (IntAct/DIP/BioGRID) [PMID 21170051, 33239621]; FKBP5 (IntAct/DIP/BioGRID) [PMID 21170051, 35271311]; FKBP8 (BioGRID) [PMID 33239621, 35271311]; FLCN (BioGRID) [PMID 27353360]; FLNA (BioGRID) [PMID 33239621]; FLNB (BioGRID) [PMID 33239621]; FN1 (IntAct/BioGRID) [PMID 19738201]; FNIP1 (BioGRID) [PMID 27353360]; FNIP2 (BioGRID) [PMID 27353360]; FOXD4L6 (IntAct) [PMID 32814053]; FOXK1 (BioGRID) [PMID 33239621]; FOXO1 (BioGRID) [PMID 36964488]; FUBP3 (BioGRID) [PMID 33239621].
STIP1 interacts with FUS (BioGRID) [PMID 33239621]; FXR1 (BioGRID) [PMID 33239621]; FZR1 (BioGRID) [PMID 33306668]; G3BP1 (BioGRID) [PMID 26777405, 33239621]; GABARAPL2 (IntAct) [PMID 20562859]; GABPB1 (IntAct) [PMID 32814053]; GAPDH (BioGRID) [PMID 12887926]; GAPVD1 (BioGRID) [PMID 33239621]; GART (BioGRID) [PMID 33239621, 35831314]; GBF1 (BioGRID) [PMID 33239621]; GCN1 (BioGRID) [PMID 33239621]; GDI2 (BioGRID) [PMID 26344197]; GEMIN4 (BioGRID) [PMID 33239621]; GEMIN5 (BioGRID) [PMID 33239621]; GLO1 (BioGRID) [PMID 26344197]; GMPS (BioGRID) [PMID 33239621, 35831314]; GNAZ (IntAct) [PMID 25036637]; GNB1 (IntAct) [PMID 25036637]; GNB2 (IntAct) [PMID 25036637]; GNB5 (IntAct) [PMID 25036637]; GNL3 (BioGRID) [PMID 33239621]; GPC1 (BioGRID) [PMID 27576135]; GPS1 (BioGRID) [PMID 33239621]; GPX4 (BioGRID) [PMID 26344197]; GRK4 (BioGRID) [PMID 33961781].
STIP1 interacts with GRPEL1 (BioGRID) [PMID 26344197]; GRWD1 (BioGRID) [PMID 33239621]; GSPT1 (BioGRID) [PMID 33239621]; GTF2I (BioGRID) [PMID 33239621]; GTF3C3 (BioGRID) [PMID 33239621]; GTF3C5 (BioGRID) [PMID 33239621]; GTPBP4 (BioGRID) [PMID 33239621]; H2AC14 (BioGRID) [PMID 33239621]; H2BC9 (IntAct/BioGRID) [PMID 30021884]; HACD3 (BioGRID) [PMID 33239621]; HADHA (BioGRID) [PMID 33239621]; HADHB (BioGRID) [PMID 33239621]; HAO2 (IntAct/BioGRID) [PMID 28514442, 33961781]; HAT1 (BioGRID) [PMID 33239621]; HAX1 (BioGRID) [PMID 32877691]; HDAC1 (BioGRID) [PMID 33239621]; HDAC2 (BioGRID) [PMID 33239621]; HDAC4 (BioGRID) [PMID 27684187]; HDAC6 (IntAct/BioGRID) [PMID 25036637, 35676659]; HEATR1 (BioGRID) [PMID 33239621]; HECTD1 (BioGRID) [PMID 33239621]; HELLS (BioGRID) [PMID 33239621]; HINT1 (BioGRID) [PMID 26344197]; HNRNPA0 (BioGRID) [PMID 33239621]; HNRNPA1 (BioGRID) [PMID 35831314].
STIP1 interacts with HNRNPA3 (BioGRID) [PMID 33239621]; HNRNPAB (BioGRID) [PMID 33239621]; HNRNPD (BioGRID) [PMID 33239621]; HNRNPDL (BioGRID) [PMID 26344197, 33239621, 35831314]; HNRNPF (BioGRID) [PMID 33239621, 35831314]; HNRNPH1 (BioGRID) [PMID 33239621]; HNRNPH3 (BioGRID) [PMID 26344197]; HNRNPK (BioGRID) [PMID 33239621]; HNRNPL (BioGRID) [PMID 33239621]; HNRNPM (BioGRID) [PMID 33239621]; HNRNPR (BioGRID) [PMID 33239621]; HNRNPUL1 (BioGRID) [PMID 33239621]; HNRNPUL2-BSCL2 (BioGRID) [PMID 33239621]; HPSE (IntAct/BioGRID) [PMID 30833792]; HSD17B10 (BioGRID) [PMID 26344197, 33239621]; HSD17B4 (BioGRID) [PMID 33239621]; HSD3B7 (BioGRID) [PMID 34079125]; HSF1 (HPRD) [PMID 9727490]; HSP90AA1 (BIND/IntAct/BioGRID/HPRD) [PMID 9261129, 9452498, 10642522, 10786835, 11413142, 11877417 and 23 more]; HSP90AA4P (IntAct) [PMID 28514442]; HSP90AA5P (IntAct/BioGRID) [PMID 28514442, 33961781]; HSP90AB1 (IntAct/DIP/BioGRID) [PMID 18285346, 21170051, 22939629, 25036637, 26344197, 28514442 and 3 more]; HSP90AB2P (BioGRID) [PMID 35271311]; HSP90AB3P (IntAct/BioGRID) [PMID 28514442, 33961781]; HSP90AB4P (IntAct/BioGRID) [PMID 28514442, 33239621, 33961781, 35271311].
STIP1 interacts with HSP90B1 (BioGRID) [PMID 33239621]; HSPA14 (BioGRID/HPRD) [PMID 10786835]; HSPA1A (BIND/IntAct/BioGRID/HPRD) [PMID 9261129, 11413142, 12161444, 15782202, 23414517, 24949977 and 6 more]; HSPA1B (BIND/IntAct/BioGRID/HPRD) [PMID 9261129, 11413142, 12161444, 15782202, 23414517, 24949977 and 6 more]; HSPA1L (BioGRID) [PMID 33957083]; HSPA2 (BioGRID) [PMID 26344197, 33239621]; HSPA4 (BioGRID) [PMID 9452498, 10642522, 11877417, 21235734, 26344197, 33239621 and 1 more]; HSPA4L (BioGRID) [PMID 33239621]; HSPA5 (IntAct/BioGRID) [PMID 26344197, 26496610, 33239621]; HSPA6 (BioGRID) [PMID 33239621]; HSPA7 (BIND/BioGRID) [PMID 11413142, 15782202, 23414517, 26344197, 32687490, 33239621 and 3 more]; HSPA8 (BioGRID) [PMID 9774640, 10567422, 11093761, 22939629, 25864199, 26344197 and 3 more]; HSPA9 (BioGRID) [PMID 33239621]; HSPB1 (BioGRID) [PMID 26344197, 33239621]; HSPBP1 (HPRD) [PMID 9727490]; HSPD1 (BioGRID) [PMID 33239621, 35831314]; HSPE1 (BioGRID) [PMID 26344197]; HSPH1 (BioGRID) [PMID 26344197, 33239621, 35271311]; HTT (IntAct) [PMID 17500595]; HUWE1 (BioGRID) [PMID 33239621]; HYOU1 (BioGRID) [PMID 33239621]; IARS1 (BioGRID) [PMID 33239621]; IDH3A (BioGRID) [PMID 33239621]; IDH3B (BioGRID) [PMID 33239621]; IFITM3 (BioGRID) [PMID 34709727].
STIP1 interacts with IFT172 (BioGRID) [PMID 33239621]; IGBP1 (BioGRID) [PMID 22939629]; IGF2BP1 (BioGRID) [PMID 33239621]; IKBKE (IntAct) [PMID 17353931]; ILF2 (BioGRID) [PMID 33239621]; ILF3 (BioGRID) [PMID 33239621]; ILK (IntAct/BioGRID) [PMID 32707033]; IMMT (BioGRID) [PMID 33239621]; INSIG1 (BioGRID) [PMID 32322062]; INSIG2 (BioGRID) [PMID 32322062]; IPO11 (BioGRID) [PMID 33239621]; IPO4 (BioGRID) [PMID 33239621]; IPO5 (BioGRID) [PMID 33239621]; IPO7 (BioGRID) [PMID 33239621]; IPO8 (BioGRID) [PMID 33239621]; IPO9 (BioGRID) [PMID 33239621]; IQGAP1 (BioGRID) [PMID 33239621]; IRAK1 (IntAct/BioGRID) [PMID 15647277, 32707033, 33239621]; IRF2BP2 (BioGRID) [PMID 35831314]; IRS4 (IntAct/BioGRID) [PMID 25036637, 33239621]; ITGA4 (BioGRID) [PMID 22623428]; ITPA (BioGRID) [PMID 26344197]; JUN (IntAct) [PMID 25609649]; KARS1 (BioGRID) [PMID 33239621]; KCNH2 (BioGRID) [PMID 17569659].
STIP1 interacts with KCNK3 (IntAct) [PMID 36012204]; KCNQ4 (BioGRID) [PMID 23431407]; KCTD10 (BioGRID) [PMID 31280863]; KDM1A (BioGRID) [PMID 33239621, 34079125]; KHDRBS1 (BioGRID) [PMID 33239621]; KIAA0753 (BioGRID) [PMID 24613305]; KIF11 (BioGRID) [PMID 33239621]; KIF2A (BioGRID) [PMID 33239621]; KLHL34 (IntAct/BioGRID) [PMID 28514442, 33961781]; KLHL38 (IntAct) [PMID 25036637]; KPNA2 (BioGRID) [PMID 33239621]; KPNA6 (BioGRID) [PMID 33239621]; KPNB1 (BioGRID) [PMID 33239621]; LAMTOR1 (BioGRID) [PMID 34079125]; LARS1 (BioGRID) [PMID 33239621]; LAS1L (BioGRID) [PMID 33239621]; LBR (BioGRID) [PMID 33239621]; LCK (BioGRID) [PMID 34079125]; LMAN1 (BioGRID) [PMID 34079125]; LMNA (BioGRID) [PMID 33239621]; LMNB1 (BioGRID) [PMID 33239621]; LMNB2 (BioGRID) [PMID 33239621]; LMO2 (BioGRID) [PMID 21988832]; LONP1 (BioGRID) [PMID 33239621]; LOXL2 (BioGRID) [PMID 31409639].
STIP1 interacts with LRBA (BioGRID) [PMID 33239621]; LRPPRC (BioGRID) [PMID 33239621]; LRRC40 (BioGRID) [PMID 33239621]; LRRC47 (BioGRID) [PMID 33239621]; LRRC59 (BioGRID) [PMID 33239621]; LRRK2 (IntAct/BioGRID) [PMID 24510904, 31046837]; MAGED2 (BioGRID) [PMID 33239621]; MAP1S (IntAct/BioGRID) [PMID 24366813]; MAP2K2 (BioGRID) [PMID 33239621]; MAP2K7 (BioGRID) [PMID 33239621]; MAP3K8 (IntAct/BioGRID) [PMID 21988832]; MAP4K1 (BioGRID) [PMID 32640226]; MAPK13 (IntAct) [PMID 19135240]; MAPK15 (IntAct/BioGRID) [PMID 32707033]; MAPK6 (BioGRID) [PMID 26972000]; MAPT (IntAct/BioGRID) [PMID 26269332, 35063084]; MARS1 (BioGRID) [PMID 33239621]; MAT2A (BioGRID) [PMID 33239621]; MCM2 (BioGRID) [PMID 25963833, 33239621]; MCM3 (BioGRID) [PMID 33239621]; MCM4 (BioGRID) [PMID 33239621]; MCM5 (BioGRID) [PMID 33239621]; MCM6 (BioGRID) [PMID 33239621]; MCM7 (BioGRID) [PMID 33239621]; MDN1 (BioGRID) [PMID 33239621].
STIP1 interacts with ME1 (BioGRID) [PMID 26344197]; METTL14 (BioGRID) [PMID 36597993]; METTL3 (IntAct/BioGRID) [PMID 29507755]; MFN2 (BioGRID) [PMID 32877691]; MKRN2 (BioGRID) [PMID 33239621]; MLF2 (IntAct/BioGRID) [PMID 25036637, 33239621]; MOB1A (BioGRID) [PMID 33239621]; MOB3C (BioGRID) [PMID 37536630]; MOS (IntAct) [PMID 25036637]; MRE11 (BioGRID) [PMID 33239621]; MSH2 (BioGRID) [PMID 33239621]; MSI2 (BioGRID) [PMID 26344197]; MSN (BioGRID) [PMID 26344197, 35831314]; MTA2 (BioGRID) [PMID 33239621]; MTCH1 (BioGRID) [PMID 32877691]; MTCH2 (BioGRID) [PMID 27684187, 32877691]; MTHFD1 (BioGRID) [PMID 33239621]; MTM1 (BioGRID) [PMID 27432908, 28675297]; MTMR14 (BioGRID) [PMID 28675297]; MTMR7 (BioGRID) [PMID 28675297]; MTMR8 (BioGRID) [PMID 27432908, 28675297]; MTOR (BioGRID) [PMID 33239621]; MTREX (BioGRID) [PMID 33239621]; MYBBP1A (BioGRID) [PMID 33239621]; MYC (IntAct) [PMID 32814053].